Lid2 complex
Candida parapsilosis CDC317, Gene Ontology annotations

A protein complex involved in regulation of chromatin remodeling. In Schizosaccharomyces the complex contains Lid2, Ash2, Jmj3, Snt2, and Sdc1.

Identifier: GO:0048189
Parent terms: is a nuclear protein-containing complex
Aspect: cellular component
Evidence codes: IEA electronic annotation

Genes annotated directly (2):
- ASH2 (Ash2p): part of, IEA
- CPAR2_500570 (DNA-binding E3 ubiquitin-protein ligase): part of, IEA
